GeneRIF Biological Term Annotations
Organism: Homo sapiens
Source: Harmonizome
Statements describing functions of genes distilled from biomedical publications

EDN1, GATA1, KISS1, TAC1, TAC3, TACR3 (nkb)
CMA1, CYP17A1, CYP19A1, ESR1, PRCP (ttta)
AKT1, DMPK, FRS2, GAB1, GCG, PRKCI (bisindolylmaleimide)
LTA, TNF (lofgren)
CYP2D6, CYP3A4, CYP3A5 (dextropropoxyphene; The (1S,2R)-(+)-diastereoisomer of propoxyphene. (Chemical Entities of Biological Interest Ontology, CHEBI_51173))
ADAM17, ADAP1, ECE1, MME, NRDC, TAC1 (metalloendopeptidase)
MBTPS2, SAT1 (spinulosa)
MAPT, PRKACA, YWHAZ (tau3)
CALY, DLG4, DRD1, NSG1 (calcyon)
CFTR, IL18, KHDC3L, NLRP7, SNTN (ovum; A female gamete. (BRENDA Tissue and Enzyme Source Ontology, BTO_0003801))
NPPB, VCAM1 (icodextrin)
CRTC1, MAML2, MLLT1 (t1119)
BAX, NFKB1, OTUD7B, PAQR6, PAQR9, RIPK1 (intermediaries)
ABCC4, SLC10A2 (monoanionic)
MIR149, MTHFR (mirn149)
ABCC4, SLC22A6, UGT1A9 (gaboxadol)
ACAN, AR, BGN, CTC1, FLOT1, FLOT2 (cts)
MAPT, TAOK1, TAOK2 (psk1)
MIR155, MYB, NFKB1, RELA (mir155hg)
KIN, TDP1 (tungstate; A divalent inorganic anion obtained by removal of both protons from tungstic acid. (Chemical Entities of Biological Interest Ontology, CHEBI_46502))
HSPA4, IL17A, TLR2, TLR4 (typhus; A primary bacterial infectious disease that refers to a group of diseases, located_in endothelial cells of the small venous, arterial, and capillary vessels, has_material_basis_in Rickettsia bacteria, which are transmitted_by lice, transmitted_by fleas, and transmitted_by mites. (Human Disease Ontology, DOID_11256))
ICAM1, MARCHF9 (marchix)
CXCR4, FOS, MIR139, RAP1B, ROCK2 (mir139)
FCGR3A, IDO1 (belatacept)
MTHFR, TNFRSF11A, TNFSF11 (hyperhomocystinemia; An increased concentration of homocystine in the blood. (Human Phenotype Ontology, HP_0002160))
EGLN1, EGLN2, EGLN3 (s2hg)
RAP2A, RASGEF1A (phe39)
FOXF1, LPP, SHH, TRAP1 (vacterl)
HSPA4, MTHFR, NOS3 (pcag)
DLK1, PHB1, PHB2 (phb1phb2)
